nci-h929 cell
Homo sapiens, Harmonizome dataset TISSUES Text-mining Tissue Protein Expression Evidence Scores

Human multiple myeloma cell line; established from the pleural effusion of a 62-year-old white woman with myeloma (IgAkappa) at relapse. (BRENDA Tissue and Enzyme Source Ontology, BTO_0002416)

Set type: tissue
Association: protein-tissue associations from automated text-mining of biomedical literature
Measurement: association by text-mining

Genes (73):
- ANXA5 (annexin A5)
- GALNT2 (polypeptide N-acetylgalactosaminyltransferase 2)
- FGFR3 (fibroblast growth factor receptor 3)
- KREMEN1 (kringle containing transmembrane protein 1)
- GALNT1 (polypeptide N-acetylgalactosaminyltransferase 1)
- IL12RB2 (interleukin 12 receptor subunit beta 2)
- XBP1 (X-box binding protein 1)
- CDK6 (cyclin dependent kinase 6)
- IGHV4-34 (immunoglobulin heavy variable 4-34)
- TNFSF10 (TNF superfamily member 10)
- CCND1 (cyclin D1)
- CASP3 (caspase 3)
- CASP2 (caspase 2)
- CDK4 (cyclin dependent kinase 4)
- HDAC8 (histone deacetylase 8)
- IGHV1-2 (immunoglobulin heavy variable 1-2)
- MCL1 (MCL1 apoptosis regulator, BCL2 family member)
- CD38 (CD38 molecule)
- B4GALNT1 (beta-1,4-N-acetyl-galactosaminyltransferase 1)
- TLR1 (toll like receptor 1)
- KIF11 (kinesin family member 11)
- ITGA5 (integrin subunit alpha 5)
- DIABLO (diablo IAP-binding mitochondrial protein)
- CCND2 (cyclin D2)
- BAX (BCL2 associated X, apoptosis regulator)
- ACVR1 (activin A receptor type 1)
- CYP2C19 (cytochrome P450 family 2 subfamily C member 19)
- PRDM1 (PR/SET domain 1)
- CDK2 (cyclin dependent kinase 2)
- ACVR2A (activin A receptor type 2A)
- TXNIP (thioredoxin interacting protein)
- CDK9 (cyclin dependent kinase 9)
- IGH (immunoglobulin heavy locus)
- CFLAR (CASP8 and FADD like apoptosis regulator)
- NOG (noggin)
- IL6 (interleukin 6)
- CCR4 (C-C motif chemokine receptor 4)
- HDAC6 (histone deacetylase 6)
- MYC (MYC proto-oncogene, bHLH transcription factor)
- CDKN2A (cyclin dependent kinase inhibitor 2A)
- FDPS (farnesyl diphosphate synthase)
- TLR3 (toll like receptor 3)
- TNFRSF10B (TNF receptor superfamily member 10b)
- FN1 (fibronectin 1)
- CASP6 (caspase 6)
- TLR8 (toll like receptor 8)
- CDC25A (cell division cycle 25A)
- CYCS (cytochrome c, somatic)
- TLR9 (toll like receptor 9)
- ITGA4 (integrin subunit alpha 4)
- IFNA1 (interferon alpha 1)
- MYCN (MYCN proto-oncogene, bHLH transcription factor)
- TNFRSF11B (TNF receptor superfamily member 11b)
- VDR (vitamin D receptor)
- IL6R (interleukin 6 receptor)
- CDC25C (cell division cycle 25C)
- CCND3 (cyclin D3)
- ID1 (inhibitor of DNA binding 1)
- ATF4 (activating transcription factor 4)
- BMP6 (bone morphogenetic protein 6)
- CCL11 (C-C motif chemokine ligand 11)
- GADD45A (growth arrest and DNA damage inducible alpha)
- LRP5 (LDL receptor related protein 5)
- ATF3 (activating transcription factor 3)
- CASP7 (caspase 7)
- PAX5 (paired box 5)
- DKK1 (dickkopf Wnt signaling pathway inhibitor 1)
- CASP9 (caspase 9)
- EIF2S1 (eukaryotic translation initiation factor 2 subunit alpha)
- STX1A (syntaxin 1A)
- CXCL12 (C-X-C motif chemokine ligand 12)
- CHEK1 (checkpoint kinase 1)
- TLR5 (toll like receptor 5)
